Gene set: C-acyltransferase activity
Species: Homo sapiens
Database: Harmonizome dataset GO Molecular Function Annotations 2023
Description: Catalysis of the transfer of an acyl group to a carbon atom on the acceptor molecule. (Gene Ontology, GO_0016408)
Link: http://amigo.geneontology.org/amigo/term/GO:0016408
Set type: molecular function
Association: gene-molecular function associations from curated gene annotations
Measurement: association by literature curation

Genes (12):
ACSM2B, ACAA2, SCP2, ACSM4, ACSM2A, ACSM1, ACSM3, ACSM6, ACSM5, HADHB, ACAT1, ACAA1
